Set: Bulge Stem cell:Scalp
Species: Homo sapiens
Database: Enrichr library CellMarker Augmented 2021
Set type: marker genes of a cell type
Resource: http://biocc.hrbmu.edu.cn/CellMarker/

Genes (98):
ACKR1 ADCYAP1R1 AEBP1 ARHGEF9 ARMCX4 ATP8A1 BEND5 BEX4 CACNA1C CADM3 CADPS CCND2 CD200 CDH20 CELF2 CHL1 CNKSR2 CNR1 CPXM1 CTNNA2 CYYR1 DCHS1 DCX DOK5 ELAVL4
ELMO1 FEZ1 FXYD6 FYN GALNT8 GNG2 GPM6B GPRASP1 IQSEC3 ITM2A JAKMIP2 JAM2 JPH4 KCNA2 KCNA5 KCNH8 KCNN3 KHDRBS2 KLHL3 LDB2 LRRC4C LRRC55 LRRN3 LRRTM1 MAGEL2
NAP1L3 NLGN4X NRXN1 NSG1 NUDT10 OPCML PAK3 PDE4B PDE6B PHACTR1 PLP1 PNMA3 PPP1R16B PPP2R2B PREX2 PTPN5 RAB3C RIC3 RIMBP2 S1PR1 SEZ6L SHISA6 SNRPN SORCS3 SPOCK2
ST8SIA3 STMN2 SYT11 SYT4 TCEAL2 TCEAL5 TCEAL7 TCF4 TMEM132C TMEM132D TOX TRO WSCD2 ZIK1 ZKSCAN7 ZMAT1 ZNF135 ZNF154 ZNF415 ZNF626 ZNF660 ZNF677 ZSCAN18
